Organism: Rattus norvegicus
Source: Rat Genome Database disease ontology annotations
Evidence codes: ISO sequence orthology

Genes annotated directly (1):
- Slc25a13 (solute carrier family 25 member 13): ISO from CTD; ISO from OMIM; ISO from ClinVar PMID:10369257

Disease: neonatal-onset type II citrullinemia
A citrullinemia characterized by poor growth, intrahepatic cholestasis, and increased serum citrulline that has material basis in homozygous or compound heterozygous mutation in the SLC25A13 gene on chromosome 7q21.
Identifier: DOID:0070341
Synonyms: CDNI; neonatal citrullinemia; neonatal citrullinemias; neonatal intrahepatic cholestasis caused by citrin deficiency; NEONATAL INTRAHEPATIC CHOLESTASIS DUE TO CITRIN DEFICIENCY; neonatal-onset citrullinemia type 2
Parent terms: is a autosomal recessive disease; is a Citrullinemia Type 2
